Disease: neurodevelopmental disorder with poor growth and skeletal anomalies
Species: Homo sapiens
Database: GenCC gene-disease validity submissions
Identifier: MONDO:0859252

Genes (1):
- PCDHGC4 (protocadherin gamma subfamily C, 4): strong (autosomal recessive, Labcorp Genetics (formerly Invitae)) PMID:34244665; strong (autosomal recessive, PanelApp Australia) PMID:34244665; strong (autosomal recessive, G2P) PMID:34244665
